microRNA set: Cnot6
Species: Mus musculus
Database: miEAA, NPInter mature

microRNAs (31):
- mmu-miR-141-3p
- mmu-miR-293-3p
- mmu-miR-193a-3p
- mmu-miR-19b-3p
- mmu-miR-19a-3p
- mmu-miR-706
- mmu-miR-193b-3p
- mmu-miR-539-3p
- mmu-miR-21a-3p
- mmu-miR-1966-5p
- mmu-miR-377-3p
- mmu-miR-876-3p
- mmu-miR-694
- mmu-miR-1960
- mmu-miR-1896
- mmu-miR-291b-3p
- mmu-miR-875-3p
- mmu-miR-125b-2-3p
- mmu-miR-1943-5p
- mmu-miR-466d-3p
- mmu-miR-342-3p
- mmu-miR-291a-3p
- mmu-miR-743b-3p
- mmu-miR-295-3p
- mmu-miR-290a-3p
- mmu-miR-26b-3p
- mmu-miR-26a-5p
- mmu-miR-871-5p
- mmu-miR-361-5p
- mmu-miR-292a-3p
- mmu-miR-151-3p
